Organism: Mus musculus
Source: Alliance of Genome Resources disease annotations
Evidence codes: IEA electronic annotation

Associated genes (1):
- Grhl2 (grainyhead like transcription factor 2): implicated via orthology, IEA based on GRHL2 (Hsa)

Disease: autosomal dominant nonsyndromic deafness 28
An autosomal dominant nonsyndromic deafness that is characterized by postlingual onset with flat or gently downsloping audioprofiles and has material basis in mutation in the GRHL2 gene on chromosome 8q22.
Identifier: DOID:0110557
Synonyms: autosomal dominant deafness 28; AUTOSOMAL DOMINANT NONSYNDROMIC HEARING LOSS 28; DFNA28
Parent terms: is a autosomal dominant nonsyndromic deafness
